Transcription factor: ZNF597 (zinc finger protein 597)
Species: Homo sapiens
Database: ChEA3 tissue library, upper GI
Content: genes co-expressed with the factor in samples of this tissue

Co-expressed genes (300):
RPL10AP1, RPS23P7, PNLIPP1, CCDC85A, RP11-146N23.1, AC093716.1, ACSS3, RP4-612B15.2, RP11-187C18.3, RP11-796G6.1, ZFP62, HSPD1P1, PPP1R14BP3, LAG3, RP11-259P15.1, ANAPC10P1, OVOS2P, HMGN2P15, COA5, AC026150.6, RPL10, HMGB2, RP11-228G3.1, NFKBIB, CTB-159G17.3,
TMEM52, DEFB108B, AC079767.3, SAP18P2, OR13A1, CTD-3092A11.3, RP11-417J1.3, PLA2G1B, DAZL, GLYATL1P2, RPL11P5, RP1-39G22.4, RPS29, TRARG1, ZNF212, PRSS37, SCAND3P1, BRME1, SHCBP1, ADAMTS7P1, RP11-299J3.6, RP11-672F9.1, ATG16L1, TMEM42, RP1-278E11.3,
RPS15AP38, AC003006.7, OSER1, NTAQ1, RPL35A, PMS2P1, DDX53, SRMP2, NUAK2, NACAP7, RBM15B, SNRPEP2, TRIM55, GCNT7, H2BC15, CACNG6, TTLL9, RP3-399J4.4, CTD-2535L24.2, AC124312.1, SLC2A8, ADAM2, ZNF582, SERBP1P1, S100A1,
NAPSA, HMGN1P18, ZNF732, RP13-580B18.1, SAXO1, RP11-1109M24.14, STAG3L2, CDKL3, AL022344.2, RP11-360D2.2, RP11-616K22.1, PDLIM1P4, KRABD1, ZNF492, CROCCP4, RP11-90P5.1, AC092798.2, RP11-111F16.2, GNPDA1, RGS19, GEMIN8P3, RPS27P15, AC002075.4, FABP2, GSTA11P,
NSMCE1, SNRPCP17, RP11-498D10.8, RP11-179D22.1, RP1-66C13.4, RPS3AP29, SNAPC5, ARPC4-TTLL3, TRAPPC11, SIX1, SELENOK, PPP4R1L, PLIN2, EIF1B, GLTPD2, IER2, RSL24D1P6, AC013404.1, NUBP1, PAPOLG, APLN, OR7E66P, RP11-297B17.2, RFC4, BTN2A1,
FTH1P20, UBBP4, SMLR1, ZNF416, HJURP, PDE6C, PYCARD, PIAS1, C22orf31, CDK1, UBE2C, GPRIN2, MPLKIP, CENPE, EIF3LP2, CDADC1, AC010468.1, RAX, TBKBP1, CTD-2561J22.2, UBB, MED9, RP1-89D4.1, TMEM151A, FAM229A,
ZNF883, DCAF16, ZNF221, NSMCE2, ARR3, FTH1P5, GVQW1, RP11-153M3.1, RP4-800M22.4, SNRPEP5, RP11-12A2.1, MRPS26, TMEM218, GPX8, RPL12P4, RPL32, BCKDK, NUP50, CCHCR1, CTD-2194F4.2, CIMAP1C, RNF5, SLC28A2, CTNNA3, HLA-G,
SMIM11, IRF2, CALHM2, RP11-312J18.5, YBEY, EPHX4, POLB, GLYAT, CH17-39B16.2, RP11-400K9.1, ABCF2P1, TRAM1L1, GS1-124K5.10, ZMYM1, HMGN1P36, AC003682.17, CENPCP1, AC009506.2, POLR1F, NSUN6, DOCK11P1, FUNDC2P2, EQTN, HOXB1, CLCP2,
RP11-1166P10.8, UBE2D3P2, PTGES3P1, MTND5P2, RPSAP49, ZNF425, NDE1, NOSTRIN, RPS3AP25, XXBAC-BPG111L9.8, CBX8, AC009245.3, AC007347.1, CTD-2576F9.1, NLE1, PSRC1, RP11-311D14.1, RP1-95L4.4, RP11-481K16.2, ATG4C, HSPE1P4, SIRT2, RP11-934B9.3, MXD3, CDKN1C,
CCDC59, ENPP2, PEX7, UBE2R2, DUX4L26, RPS20P21, PLSCR4, CH17-264B6.3, SAP30BP, CTBP2P8, ZNF823, ABI3, LIAT1, CTD-2272G21.2, CTD-2270N23.1, HARBI1, RGS3, CASQ2, DOK5, RPSAP55, MTIF3, FBXW8, CH507-9B2.3, AGXT, CCNA2,
QTMAN, DIRAS2, RP11-667M19.9, RP11-65B7.2, OSGEP, RPL34P26, HSPB2-C11orf52, RP11-329N22.2, RPS20P35, NLGN4X, RPS24P8, ZNF639, CTC-329H14.1, GATD3, PACS2, NDC80, OR4K2, TMEM237, ANKRD20A4P, DENND10P1, CA4, RD3, LEFTY2, CCN1, AC009967.3,
SNX3, PKDCC, RP11-631M21.7, RAD51AP1, SCLT1, RP1-317E23.6, CASP2, BIN2, TXNDC15, KRT17P7, PDHA1, GJA4, TAC3, DOK1, CDCA3, CUL1, RP11-23E10.4, RPL7P23, CTB-95D12.1, PHAX, TAMM41, APOL4, ZNF570, RPL17P33, DPH7
